Organism: Rattus norvegicus
Source: Rat Genome Database disease ontology annotations
Evidence codes: ISO sequence orthology; ISS sequence or structural similarity

Genes annotated directly (2):
- Hmx1 (H6 family homeobox 1): ISO from OMIM; ISO from CTD PMID:19379485; ISO from ClinVar PMID:25741868; 1 more
- Fadd (Fas associated via death domain): ISO from CTD PMID:17656375

Disease: oculoauricular syndrome
A syndrome characterized by microcornea, microphthalmia, anterior-segment dysgenesis, cataract, coloboma of various parts of the eye, abnormalities of the retinal pigment epithelium, and rod-cone dystrophy and a particular cleft ear lobule.
Identifier: DOID:0060482
Synonyms: HMX1-RELATED CONDITION; microphthalmia, microcornea, anterior segment dysgenesis, cataract, ocular coloboma, retinal pigment epithelium abnormalities, rod-cone dystrophy, and anomalies of the external ear; OCACS; SCHORDERET-MUNIER-FRANCESCHETTI SYNDROME
Parent terms: is a syndrome; is a Eye Abnormalities
